# Squamous cell carcinoma oral

Organism: Homo sapiens
Source: miEAA, MNDR precursor

microRNAs (54):
- hsa-mir-3651
- hsa-mir-494
- hsa-mir-135b
- hsa-mir-515-1
- hsa-mir-146b
- hsa-mir-181b-2
- hsa-mir-29a
- hsa-mir-181d
- hsa-mir-34a
- hsa-mir-92a-2
- hsa-mir-212
- hsa-mir-29c
- hsa-mir-221
- hsa-mir-499b
- hsa-mir-214
- hsa-mir-218-2
- hsa-mir-181c
- hsa-mir-20a
- hsa-mir-504
- hsa-mir-17
- hsa-mir-9-3
- hsa-mir-92a-1
- hsa-mir-491
- hsa-mir-23b
- hsa-mir-186
- hsa-mir-222
- hsa-mir-378a
- hsa-mir-499a
- hsa-mir-140
- hsa-mir-181a-1
- hsa-mir-23a
- hsa-mir-99a
- hsa-mir-520h
- hsa-mir-146a
- hsa-mir-489
- hsa-mir-9-1
- hsa-let-7d
- hsa-mir-31
- hsa-mir-181a-2
- hsa-mir-137
- hsa-mir-210
- hsa-mir-92b
- hsa-mir-21
- hsa-mir-224
- hsa-mir-155
- hsa-mir-129-2
- hsa-mir-30b
- hsa-mir-218-1
- hsa-mir-181b-1
- hsa-mir-338
- hsa-mir-129-1
- hsa-mir-515-2
- hsa-mir-25
- hsa-mir-197
